# protein transport within extracellular region

Organism: Homo sapiens
Source: Gene Ontology annotations
Aspect: biological process
Evidence codes: IMP mutant phenotype

The directed movement of proteins in the extracellular region, by means of some agent such as a transporter or pore.

Genes annotated directly (1):
- AFM (afamin): involved in, IMP PMID:26902720

Identifier: GO:0071693
Parent terms: is a protein transport; is a establishment of protein localization to extracellular region; is a protein localization to extracellular region
